SIM2 (SIM bHLH transcription factor 2)
Homo sapiens, ChEA3 tissue library, innate immunity

Content: genes co-expressed with the factor in samples of this tissue

Co-expressed genes (300):
EFCAB5 RP5-1000K24.2 SPATA6L MOG MYCBPAP KIF6 RP11-15G8.1 LYPD5 RP11-566K19.12 ZNF716 PPP1R13L RP11-804M7.1 SYT12 PDE11A LRRC74B HYKK RP11-382D8.5 AC008686.1 CYP4F8 AC005281.1 GCNT3 TSPAN10 EFCAB6 SACK1F EFCAB12
ZNF662 RP11-749H20.3 SLC15A1 LRRC2 ZNF665 ANKRD62 POU5F1B CTD-2206N4.4 LRRD1 CTD-2026D20.3 PRSS27 HTR1D MINAR2 RHD IQCF3 TCF23 CYP2B6 DNAH9 RBFOX3 NUGGC ABHD1 AP006285.1 AP006285.2 HERC2P8 LMOD3
HERC2P5 SLC6A4 SLC26A8 RP1-296G17.3 PTCHD1 SLC9A4 MEIOC ZNF829 BNIP3P28 C2orf81 NOS1 OR7D2 GADL1 STPG1 CLDN4 TECRL MRPS17P1 CFAP74 EPPIN CTD-2554C21.2 GDA IZUMO1 AC019109.1 TEX35 RP11-307A17.2
MCF2L2 RP11-111M22.2 CRX KIR3DX1 ELAPOR1 PROM2 TMEM40 USHBP1 PTPN3 MS4A10 ZNF383 SERPINA10 CYP1A2 ADGRD2 C4BPB PLPP2 TMC7 KCNV1 ANKRD36BP2 CYP3A5 TRIML2 CCDC158 PKD1L2 ACSL6 SCLY
CYP27C1 MIA2 TRPV3 DENND2C TESMIN FUT1 PDZD7 CTSLP2 EFCAB3 DAND5 CYB5R5 ANKS4B BTNL9 ERVW-1 AP002962.1 NPFFR1 POLN LYRM7 HTR3B CCDC171 ZNF157 MTND4P30 GPLD1 AL023875.1 RP1-217P22.2
ZBTB8B HTN1 SLC28A2 DEPDC4 TPRXL AGXT POTEC FAM221A IQANK1 C10orf67 CFAP221 TRIM73 TRAPPC3L SCRG1 AC009967.3 MIXL1 KCNG4 CCL16 POTEI ASPA GSTO2 SPINK9 CIMIP5 MYLK3 NXNL2
IYD CHST6 CCDC169 KCNE4 RPL21P135 ZNF774 ZNF7 SLC1A6 RASEF RAD52 RP11-586D19.1 HRG HSD17B2 PDE4C METTL8 CFAP97D1 GREB1 DMC1 KLRD1 KLC3 ZNF835 MGAT4C SLCO1A2 PCDHB1 C4orf36
TMPRSS11BNL SLC22A9 AARD MYO15A ZNF483 NEK5 DMAC2L LPAL2 RAD54L2 PCDHA9 PCDHGA6 PNLIPRP1 HTN3 PLXDC1 TERB1 RP3-499B10.3 MMS22L TTC16 RP11-154D6.2 PDE6A IRAK1BP1 RP11-313J2.1 MRLN CORIN AL354828.1
TRPM6 CTC-543D15.1 SAG GSTT4 C6orf132 CHRNB4 STK31 EML6 PLIN5 TOGARAM2 ZNF891 CA5A LHFPL5 TMEM116 TNR RASSF6 FBXO15 HSD17B13 CDH7 RP11-331G2.6 TMPRSS2 CPN2 PGM5P2 KCNJ14 CTCFL
ACSBG1 CCDC122 ACKR2 AC012454.4 RSPH10B TMPRSS4 TAS2R4 YWHAQP5 FAM153B MANSC1 NANOG TAC4 APOBEC3D AC063976.7 PIWIL3 TYRO3 MGP LRRC74BNL ADH4 OPRD1 RP5-1063M23.3 ZNF208 ONECUT3 HERC2P4 RP11-583F2.1
FAM153CP ZNF486 PGBD4 ANKRD30B KIAA2012 DNAJC22 ZNF442 C12orf60 KCNJ16 CRPPA A2ML1 RANBP17 KBTBD12 RP11-483G21.3 WTIP AC013474.4 LINC02898 TMC4 GRAMD4P3 LRAT ZNF578 ZNF70 C2CD3 TPTE2P2 CYP17A1
LMNTD1 SPIRE2 CFAP69 ZNF493 CTD-2547L16.3 TRAPPC2 CASP16P PLA2R1 GGT6 GNRHR2 RP11-551L14.4 AKNAD1 MAP3K15 WFDC1 RP11-286N22.8 ZFP42 SLC6A20 RP4-701O16.5 SULT2A1 ZYG11A LAMB4 FBXO48 RSPH10B2 AC073333.1 AGBL4
